# congenital myasthenic syndrome 11

Organism: Rattus norvegicus
Source: Alliance of Genome Resources disease annotations
Evidence codes: IEA electronic annotation

A congenital myasthenic syndrome characterized by autosomal recessive inheritance of low amplitude of the miniature endplate potential and current resulting from deficiency of Acetylcholine Receptor (AChR) at the endplate that has material basis in homozygous or compound heterozygous mutation in the RAPSN gene on chromosome 11p11.

Associated genes (1):
- Rapsn (receptor-associated protein of the synapse): implicated via orthology, IEA based on RAPSN (Hsa), Rapsn (Mmu)

Identifier: DOID:0110675
Synonyms: CMS11; CMS1E; CMS IE; congenital myasthenic syndrome 11 associated with acetylcholine receptor deficiency; congenital myasthenic syndrome 1E; congenital myasthenic syndrome IE
Parent terms: is a autosomal recessive disease; is a congenital myasthenic syndrome; is a Congenital Myasthenic Syndrome, with Facial Dysmorphism, associated with Acetylcholine Receptor Deficiency
